SUM185PE
Homo sapiens, Harmonizome dataset DepMap CRISPR Gene Dependency

Link: https://depmap.org/portal/cell_line/ACH-001392
Set type: cell line
Association: gene-cell line associations by sensitivity of cell line to gene knockdown
Measurement: relative cell proliferation

Genes (973):
POU6F2, MAGEE2, WDR27, TAS2R41, MIMS2, FAM78B, UST, USP28, CPA2, ARPC5L, TMEM139, TMX4, GLCCI1, P3H2, HOXA4, MOAP1, NPW, SLC22A6, TMEM71, GRAP2, MICALL2, ACOT11, PCNX2, SERAC1, C19orf81,
NUDT15, NHERF1, PCMT1, SMPDL3B, TCL1A, AQP3, ZNF79, UBN2, DDX53, STAP2, PHETA2, TMEM158, SSUH2, SLC66A3, TBC1D24, ZNF671, MTHFS, TAS2R14, IFI27L2, TEX12, ODF4, ERMARD, SPACA9, PPARA, MAGEE1,
SPTBN4, GNRH1, PPFIBP1, HSD17B13, AGTR2, TET2, CCR4, KCNE3, MYO1E, GPR87, DEPTOR, HSBP1L1, WDR45B, ACSS3, RNF135, PHKA2, PROM1, ABCB8, CCKBR, TTC3, FOXD3, ITGA9, SYCE1L, FAT2, PLPPR5,
GPAM, IGFBP5, FN1, RERGL, ADM2, CDKN2A, LEPROT, C4orf51, MTNAP1, PAPLN, COL22A1, CNR2, ANKRD10, TMEM43, GBX2, OR4D11, TLX3, NKX6-1, HLA-E, GRPEL2, C11orf24, METTL26, HAVCR2, CCDC69, STK32C,
MSGN1, PDE6B, ZNF549, TMPRSS5, RAB6B, EFCAB9, FGF1, OR2T6, GSTO1, CCDC83, ZNF540, ROS1, TRIM35, CCR10, GPR153, TMEM59, SFTPC, CALHM1, SERPINA1, HACE1, WIF1, LMCD1, CD96, LOXL4, ST8SIA1,
IGLL5, CLEC4F, PGLYRP1, CRY1, TBC1D8B, CCDC175, LY6E, KANK3, OR52W1, ULBP3, FAM171B, GSDMD, OR2A14, OR51E1, ZNF775, TGFBI, TRPS1, CGRRF1, STARD4, FUT3, ACSS2, ABCG8, MMP26, NUDT7, ACER2,
TMEM101, SH3GL3, IL22, ERG28, VEPH1, MTFP1, RBM20, BTN1A1, OSBPL5, BICDL1, DTNA, ZXDA, ZBTB8A, PRPS1L1, RALGPS1, GAS7, DEFB134, C1orf159, PRRG3, CNTNAP5, MT1M, AK3, TALDO1, SIGLEC1, NTF3,
ACTR3C, ANPEP, ARRDC2, GUF1, DCAF8, MAN2C1, LYPD6, GLUD1, ITIH3, KRABD1, RALB, MBNL2, SIAE, ZXDB, BHLHE41, HINT3, LNPEP, ASPH, WDR41, LGALSL, KRTAP13-4, NAGPA, PRODH2, PHKG2, OPN1LW,
PDE7B, KIF21B, SERPINA7, GPR39, GPM6B, L3HYPDH, MIER1, CDHR3, CHST7, CCL5, NETO1, STRA8, LMO4, PCDHGA1, NDUFA12, DYRK3, SCN9A, EEF1D, TRAPPC3L, CCDC39, HOXC6, RRAGB, ZBTB42, AMPH, ACTRT3,
FGFBP3, CRISPLD2, INSL3, EMX1, MSX1, TEX38, HLA-F, SMARCD2, PIRT, UGGT2, SLC2A3, DNM1, CYB5R1, CAVIN3, ITPRIP, NOCT, CDS1, GYPE, ATF7, HNRNPH2, HOXA5, TAS2R38, ZNF106, ITM2A, AFF3,
WNT1, ARL6IP5, ACTN1, PAEP, LAYN, GPT, IL36A, HES5, MLLT6, SLC26A4, FOXL2NB, FOXA1, OPN3, CDC14B, RGR, FADS6, PBOV1, DFFA, UNC119B, MUC21, SH2D7, RBP7, FAS, FGF23, LINGO1,
PYDC1, ABHD13, RGCC, ZNF860, HOXA11, ABHD1, COBL, RETREG1, RDH10, SMC1B, AMN, ASAH2, MYL7, ZNF449, MESP2, STPG2, CUTA, NAV1, RNF32, MLH1, GH1, DIABLO, TBX2, SPRR3, GNAO1,
FLRT2, ESYT3, SGSM2, F7, COA1, TACR1, PRDX5, FBLN2, MKNK1, MATN1, DBNDD2, MATN3, MYOM3, UTS2B, DNM3, KCNV2, LDLRAD1, NSG1, ZBTB21, DBP, PEAK1, THAP8, ACTC1, OR5A1, CT47B1,
DHX32, PTPRM, CCDC87, GLB1, TFAP2B, TCIRG1, SLC34A1, LY9, SPINK9, GAS1, EML4, SLITRK2, OLIG2, CYP4F2, SLFN12L, NMNAT2, RNF207, LRP2BP, SPINK5, ME1, OR4F6, TUBB4A, DSC1, ZNF140, JAG1,
ZSWIM5, FSD1L, FFAR4, IL18, TXNDC8, CHD2, ENTPD3, R3HDML, FAM181B, PAQR8, ABCG1, FAM76B, GH2, CHI3L1, TNS2, ZNF557, SLC5A1, TFAP2E, SLC35G1, GORASP2, FCGR2A, SDCCAG8, PPP1R36, IRGQ, RSPH1,
ZNF346, STKLD1, FAM3A, HHLA2, NR3C1, TPBG, KLHDC8B, AMPD2, DNAJC30, TAS2R10, DPP10, C2orf68, RPRD1A, LHPP, DLG4, GGCX, SHARPIN, ZNF704, KAT2B, LRRTM1, KBTBD3, SYNGR1, ZNF585A, TMLHE, SLITRK6,
P2RX4, C8B, APEX1, FEV, NAAA, PSMA8, ADCYAP1R1, ZNF829, SLC25A13, DEFB129, CLMB, RAB5A, MMP21, GPX8, OR10A5, TDRKH, NAGS, SCML2, GNAQ, SARAF, ARSB, SLC35E4, DTX4, ZNF816, ADRA2A,
NUDT19, GSTM3, PCDH20, LEPR, KLHL40, PSAPL1, CDCP1, CTSV, C1orf105, QSOX2, SNTB2, ABHD2, ISM1, HES1, SNX12, RHOB, CEMP1, AFAP1L1, TLE2, KRTAP23-1, COLQ, FJX1, WIPI2, DNAJC1, HDGFL3,
CDO1, UNC5B, LACTB, IL13RA2, HOXB5, YWHAG, COL6A6, CDYL2, TRIM44, MMP9, C15orf61, TAS2R42, FHIP1B, ACHE, GRP, ZNF648, CXCL14, EBAG9, CTSO, ANGPT1, BCLAF3, CHIT1, LGALS8, CLCN1, RALGAPA2,
DDC, HOXD4, SAA4, FGFR3, CYP2B6, KIF16B, GAL3ST4, ERICH1, CRTC1, NMS, NTPCR, ASB10, FAT1, CASP2, GNG2, OXTR, CNOT6L, FBXO41, CFAP65, TPP2, PSAT1, MPV17L2, LORICRIN, EPHB4, C11orf71,
TFF1, CCNL2, RNF125, CFAP58, IGDCC4, SLFNL1, PAX6, STEAP1B, ZIM2, TAS2R43, RBM12B, HSDL1, RNF113B, IGF1, PREP, ZFP14, LYSMD2, CFAP73, RHOXF1, ZNF280C, DRC11, ADAMDEC1, MSC, ARG2, FCRL3,
PRPF40B, ERBB4, GRIK5, BHMT, SHC1, FASTKD3, GPR18, IL5RA, VRTN, ARHGAP32, ZNF567, SLCO2A1, IRX4, RABGAP1L, TSTD1, MYF6, NKX2-4, ATG2B, L3MBTL4, ZNF354B, CSMD1, PIERCE1, C1QA, PRR3, KCNU1,
GABRA2, RHOF, H1-1, OR10G4, ZDHHC18, MYO1F, APOBEC3B, ENKD1, TRAF7, CACNA2D4, PLEKHG7, PIP4K2A, ZNF205, ATP13A5, DLX3, MARCKSL1, DPYSL2, DPEP1, CHRM5, AP2A2, ITGAM, ANP32E, CNTF, MT1X, CFAP161,
ADAMTS6, EPHX2, ADTRP, CD3G, MFGE8, MANEAL, RNF182, ZNF286A, MAB21L2, ADGRE5, GAL3ST1, EPN3, IP6K2, PPM1E, OR5M10, H2BC1, OR51A2, SPRYD7, SLIRP, EPHX4, GCSAML, IDE, GNRHR, STARD3NL, NUDT11,
LBX1, GFRAL, TRIM32, FZD7, CFTR, ZCWPW1, RADX, TM6SF1, BTNL3, UQCC1, TOR4A, MOB3C, TMEM9B, RXFP1, ENTREP1, FLYWCH1, GALNT8, FDX1, CHN2, TBX4, S100A13, CS, FKBP11, LHFPL1, ARHGEF33,
SYNRG, SLC25A47, STK32A, TBC1D1, CEP78, KRTAP5-6, TIMD4, ZNF81, XIRP1, ARHGAP28, STAMBPL1, SP140L, PRAME, RAET1L, KLHL36, TUBA1A, ARTN, PPP1R12B, LGR5, FBXO44, F12, NUDT1, GNPDA2, KCNS1, SLC25A41,
CENPB, OR51V1, SUGP2, PPP2R5A, SERPINA10, ZC3H12B, LRRC1, KHDRBS1, YIF1B, PREPL, DTD1, H3C1, SLC25A43, WNT6, PRAM1, NKD2, RTL5, CLSTN2, SGTA, ARHGAP27, AKT1S1, H3C10, ZNF785, MAP7, ENPP6,
SMAD9, OR10A2, RNF167, RHBDL3, ZBTB24, PAGE2, SPNS2, APOBEC2, SLC17A1, APCDD1, SEMA6B, C1orf122, DEFB135, SEC22A, AURKC, PDGFD, SACK1F, IFIT2, GPX6, SRSF4, JPH3, CD1B, SYTL2, SIGMAR1, FRMD1,
CHRNB1, SORD, MAB21L3, LRRC4, MOGAT2, SPTLC3, MAP3K6, ZNF23, SERPINB4, SERPINA12, CTTN, OR52A1, C6orf52, PEX11B, LUZP1, IGFBP1, KCNJ13, SIK1, FBXO25, POFUT4, RHCG, TRAF4, RTL3, CARD19, ZNF75D,
TRIM9, PPIC, GPC4, OR5V1, ZNF558, LAPTM4A, RBM43, PTMS, TMEM185B, LAGE3, SMYD5, OR52E2, KCNH3, SLC48A1, CFAP47, SH3PXD2A, GREM2, PCDH8, E2F1, NUDT17, BACE1, TMOD2, CCDC14, LY6K, LDLRAD3,
ARHGAP45, CCL8, ISYNA1, PRPSAP1, CCNB2, RBMS2, AHI1, RET, PMEPA1, STARD6, OR8U1, SLC9A7, DAPP1, SIX1, PCGF2, SMCR8, BMP2, MUCL1, RTL8B, NOXO1, SBF1, PEAR1, FIGLA, MDGA2, PPP1R3E,
BRK1, TMEM135, ZNF227, CLDN19, HOXC8, PLA1A, RNF133, THAP10, PCYOX1, SLC5A2, PAK4, ALG10B, MATN4, TRIM41, MFSD1, RBM3, PCED1B, CACNB2, TRMT2B, CRYBA2, TRPV5, GFOD1, PIGV, USP53, FAM184B,
METRN, PMAIP1, HNRNPUL2, ST6GALNAC2, MSTN, EPCAM, HLA-DQB2, TFDP3, UPP2, PCDHGA12, ADAM23, PIGX, ADGRB1, RBM23, BTRC, HRCT1, ZNF25, TBX1, PHF2, TBX3, BRSK2, UBE2G1, CCL1, CTXN3, TMEM151A,
OCIAD2, MERTK, UNG, KMO, HELZ2, POLR2M, TBX15, VAX2, GNG8, SPIRE2, RILP, CEACAM3, IL4R, GLT8D2, CNOT6, TRIQK, NFKBIE, CHM, CPEB1, VSTM4, BFSP2, IL10RA, QDPR, SELENOW, GOLGA3,
CLK1, PPP1R3C, SMCO2, ITGB1BP2, TCTN2, SCUBE1, GAP43, P2RX5, CA8, DPM3, LARGE1, ATP5MK, LHX6, LARP1, MCCD1, NCR3, CKS2, TTLL2, RNF17, NIBAN3, FOXN4, ASIC2, RABL2A, EVX2, JRKL,
UNC93A, CDX4, HIF1A, TPM1, PTF1A, ST6GAL2, KANSL1L, GAPT, HS6ST2, WHR1, TUBB6, TNRC6A, NADK, SMPD1, CTSW, ANKMY2, RC3H2, P2RY14, NECTIN2, EDNRB, STIM2, LIPM, ADRB2, OR1A2, TBCEL,
CD22, RAB4A, XKR8, SSX3, FAHD1, TENM3, COQ9, OLFML2B, SNX3, STXBP5, DCTPP1, CDC25A, TCP11, PVALB, DLX1, TMEM33, NCLN, OR6S1, ZSCAN32, CFAP69, TEKT1, SLC35D4, POMT1, DPYD, SCLY,
GPATCH2, NHLRC1, PYURF, BMP5, ZIC4, MAMSTR, TMEM169, TGM2, KRT20, DAND5, LCTL, CSNK1G3, CFAP157, RXFP4, NLGN1, MC4R, TET3, GALNT10, DENND2B, CKB, RNASE7, NOTO, KLHDC1, LAMC1, RIN3,
FAM124B, DUSP16, GMFB, MOK, TMEM140, CTSF, TMEM67, NDUFS6, TANGO2, TAMALIN, QPCT, PKIB, EHD4, WBP2NL, CDON, UXS1, KDM5B, PCDHGA8, NUDT16L1, MXRA8, APOBEC1, CAPS, PHF20
